GO Biological Process Annotations
Organism: Homo sapiens
Source: Harmonizome
curated annotations of genes with biological processes

BDKRB2 (negative regulation of intrinsic apoptotic signaling pathway in response to osmotic stress by p53 class mediator; Any process that stops, prevents or reduces the frequency, rate or extent of intrinsic apoptotic signaling pathway in response to osmotic stress by p53 class mediator. (Gene Ontology, GO_1902239))
BTBD9 (circadian sleep/wake cycle, non-rem sleep; All sleep stages in the circadian sleep/wake cycle other than REM sleep. These stages are characterized by a slowing of brain waves and other physiological functions. (Gene Ontology, GO_0042748))
PICALM, SORL1 (regulation of aspartic-type endopeptidase activity involved in amyloid precursor protein catabolic process; Any process that modulates the frequency, rate or extent of aspartic-type endopeptidase activity involved in amyloid precursor protein catabolic process. (Gene Ontology, GO_1902959))
COL3A1, MYLK, PROX1 (aorta smooth muscle tissue morphogenesis; The process in which the structure of the smooth muscle tissue surrounding the aorta is generated and organized. An aorta is an artery that carries blood from the heart to other parts of the body. (Gene Ontology, GO_0060414))
COL27A1, SERPINH1 (chondrocyte development involved in endochondral bone morphogenesis; The progression of a chondrocyte over time from after its commitment to its mature state where the chondrocyte will contribute to the shaping of an endochondral bone. (Gene Ontology, GO_0003433))
RAB3GAP1, RAB3GAP2 (regulation of endoplasmic reticulum tubular network organization; Any process that modulates the frequency, rate or extent of endoplasmic reticulum tubular network organization. (Gene Ontology, GO_1903371))
ACAA2 (negative regulation of mitochondrial membrane permeability involved in apoptotic process; Any negative regulation of mitochondrial membrane permeability that is involved in apoptotic process. (Gene Ontology, GO_1902109))
ADAMTS12 (regulation of cellular response to hepatocyte growth factor stimulus; Any process that modulates the frequency, rate or extent of cellular response to hepatocyte growth factor stimulus. (Gene Ontology, GO_2001112))
SDHAF1 (mitochondrial respiratory chain complex ii assembly; The aggregation, arrangement and bonding together of a set of components to form respiratory chain complex II, in the mitochondrial inner membrane. (Gene Ontology, GO_0034553))
BST2, TRIM15 (regulation of intracellular transport of viral material; Any process that modulates the frequency, rate or extent of egress of virus within host cell. (Gene Ontology, GO_1901252))
BCL2, BDNF, CNTF (regulation of retinal cell programmed cell death; Any process that modulates the frequency, rate or extent of programmed cell death that occurs in the retina. (Gene Ontology, GO_0046668))
FUCA2, ITGAV (regulation of entry of bacterium into host cell; Any process that modulates the frequency, rate or extent of entry of bacterium into host cell. (Gene Ontology, GO_2000535))
MTCL1 (positive regulation of microtubule motor activity; Any process that activates or increases the frequency, rate or extent of microtubule motor activity. (Gene Ontology, GO_2000576))
CRH, CRHR1, POMC, TAC1 (regulation of corticosterone secretion; Any process that modulates the frequency, rate or extent of corticosterone secretion. (Gene Ontology, GO_2000852))
DACH1, GTF2A2, TAF1, TAF7, TAF7L (rna polymerase ii transcriptional preinitiation complex assembly; The aggregation, arrangement and bonding together of proteins on an RNA polymerase II promoter DNA to form the transcriptional preinitiation complex (PIC), the formation of which is a prerequisite for transcription by RNA polymerase. (Gene Ontology, GO_0051123))
ALKBH7, BAX, PPIF (regulation of mitochondrial membrane permeability involved in programmed necrotic cell death; Any regulation of mitochondrial membrane permeability that is involved in programmed necrotic cell death. (Gene Ontology, GO_1902445))
CAST, NEUROD1, NGF, PDX1, TCF7L2, WFS1 (negative regulation of type b pancreatic cell apoptotic process; Any process that stops, prevents or reduces the frequency, rate or extent of type B pancreatic cell apoptotic process. (Gene Ontology, GO_2000675))
AZI2, IRF7, TBK1, STING1, TRIM56 (type i interferon production; The appearance of type I interferon due to biosynthesis or secretion following a cellular stimulus, resulting in an increase in its intracellular or extracellular levels. Type I interferons include the interferon-alpha, beta, delta, episilon, zeta, kappa, tau, and omega gene families. (Gene Ontology, GO_0032606))
RACK1, PARK7, PINK1 (negative regulation of hydrogen peroxide-induced neuron death; Any process that stops, prevents or reduces the frequency, rate or extent of hydrogen peroxide-induced neuron death. (Gene Ontology, GO_1903208))
APOE (positive regulation of postsynaptic membrane organization; Any process that activates or increases the frequency, rate or extent of postsynaptic membrane organization. (Gene Ontology, GO_1901628))
CYP2D6 (regulation of cellular organohalogen metabolic process; Any process that modulates the rate, frequency or extent of the chemical reactions and pathways involving organohalogen compounds, as carried out by individual cells. (Gene Ontology, GO_0090347))
GSK3A, GSK3B, INPP5K (negative regulation of glycogen (starch) synthase activity; Any process that stops, prevents or reduces the frequency, rate or extent of glycogen (starch) synthase activity. (Gene Ontology, GO_2000466))
ALB, C9 (cytolysis in other organism; The killing by an organism of a cell in another organism by means of the rupture of cell membranes and the loss of cytoplasm. (Gene Ontology, GO_0051715))
NRP1 (angiogenesis involved in coronary vascular morphogenesis; Blood vessel formation in the heart when new vessels emerge from the proliferation of pre-existing blood vessels. (Gene Ontology, GO_0060978))
NCKAP1L (positive regulation of cd8-positive, alpha-beta t cell differentiation; Any process that activates or increases the frequency, rate or extent of CD8-positive, alpha-beta T cell differentiation. (Gene Ontology, GO_0043378))
HYOU1, PINK1, TMBIM6 (regulation of hypoxia-induced intrinsic apoptotic signaling pathway; Any process that modulates the frequency, rate or extent of hypoxia-induced intrinsic apoptotic signaling pathway. (Gene Ontology, GO_1903297))
BAD, BCL2L11 (positive regulation by organism of apoptotic process in other organism involved in symbiotic interaction; Any process in which an organism activates, maintains or increases the frequency, rate or extent of programmed cell death by apoptosis in a second organism, where the two organisms are in a symbiotic interaction. (Gene Ontology, GO_0052501))
TNFAIP3 (negative regulation of nucleotide-binding oligomerization domain containing 2 signaling pathway; Any process that stops, prevents, or reduces the frequency, rate, or extent of the nucleotide-binding oligomerization domain containing 2 (NOD2) pathway. (Gene Ontology, GO_0070433))
RWDD3 (positive regulation of hypoxia-inducible factor-1alpha signaling pathway; Any process that activates or increases the frequency, rate or extent of hypoxia-inducible factor-1alpha signaling pathway. (Gene Ontology, GO_1902073))
SART3 (positive regulation of histone deubiquitination; Any process that activates or increases the frequency, rate or extent of histone deubiquitination. (Gene Ontology, GO_1903586))
